Organism: Homo sapiens
Source: Rat Genome Database disease ontology annotations
Evidence codes: IAGP association of genotype and phenotype

Genes annotated directly (1):
- MFF (mitochondrial fission factor): IAGP from ClinVar; IAGP from OMIM; IAGP from ClinVar PMID:25741868; 1 more

Disease: encephalopathy due to defective mitochondrial and peroxisomal fission 2
A syndrome characterized by delayed psychomotor development, severe hypotonia with inability to walk, microcephaly, and abnormal signals in the basal ganglia that has material basis in homozygous or compound heterozygous mutation in the MFF gene on chromosome 2q36.
Identifier: DOID:0060994
Synonyms: EMPF2; Leigh-like basal ganglia disease-optic atrophy-peripheral neuropathy syndrome; MFF-RELATED CONDITION; MFF-related encephalopathy due to mitochondrial and peroxisomal fission defect
Parent terms: is a autosomal recessive disease; is a Encephalopathy due to Defective Mitochondrial and Peroxisomal Fission
